Organism: Homo sapiens
Source: DisGeNET, all sources
Class: Neoplastic Process

Score below 0.1, mostly text-mined (6):
- BRAF (B-Raf proto-oncogene, serine/threonine kinase)
- CSNK2A1 (casein kinase 2 alpha 1)
- PPARA (peroxisome proliferator activated receptor alpha)
- TP53 (tumor protein p53)
- WNT5A (Wnt family member 5A)
- XRCC4 (X-ray repair cross complementing 4)

Disease: Classical Glioblastoma
UMLS: C3827253
